Organism: Homo sapiens
Source: DGIdb

Targets (11):
- POLD3 (DNA polymerase delta 3, accessory subunit): inhibitor; ChEMBL
- POLD2 (DNA polymerase delta 2, accessory subunit): inhibitor; ChEMBL
- PRIM1 (DNA primase subunit 1): inhibitor; ChEMBL
- POLA1 (DNA polymerase alpha 1, catalytic subunit): inhibitor; ChEMBL
- POLD1 (DNA polymerase delta 1, catalytic subunit): inhibitor; ChEMBL
- POLE3 (DNA polymerase epsilon 3, accessory subunit): inhibitor; ChEMBL
- POLE (DNA polymerase epsilon, catalytic subunit): inhibitor; ChEMBL
- PRIM2 (DNA primase subunit 2): inhibitor; ChEMBL
- POLA2 (DNA polymerase alpha 2, accessory subunit): inhibitor; ChEMBL
- POLD4 (DNA polymerase delta 4, accessory subunit): inhibitor; ChEMBL
- POLE2 (DNA polymerase epsilon 2, accessory subunit): inhibitor; ChEMBL

Compound: ASPACYTARABINE
